Organism: Candidozyma auris
Source: Gene Ontology annotations
Aspect: cellular component
Evidence codes: IEA electronic annotation

Genes annotated directly: located in, IEA (14):
B9J08_000112 B9J08_000828 B9J08_000848 B9J08_001740 B9J08_001741 B9J08_001963 B9J08_003628 B9J08_005464 CJI97_000117 CJI97_000866 CJI97_002401 CJI97_002402 CJI97_003701 CJI97_005547

Further genes annotated to more specific terms (3):
B9J08_001041, B9J08_004926, CJI97_005010

GO term: peroxisome
A small organelle enclosed by a single membrane, and found in most eukaryotic cells. Contains peroxidases and other enzymes involved in a variety of metabolic processes including free radical detoxification, lipid catabolism and biosynthesis, and hydrogen peroxide metabolism.
Identifier: GO:0005777
Parent terms: is a microbody
Child terms with annotated genes: peroxisomal membrane (3)
